Organism: Drosophila melanogaster
Source: FlyBase phenotype annotations (phenotypic class, or the anatomical structure affected)

Genes whose perturbation gives this phenotype (32):
- Ubx (Ultrabithorax): Ubx<195> PMID:7911774
- mam (mastermind): mam<IL113> (ectopic) PMID:11429282
- bib (big brain): bib<1> (ectopic, somatic clone) PMID:12699617; bib<1> (somatic clone) PMID:12699617; bib<1> (ectopic) PMID:11429282
- Tmc (Transmembrane channel-like): Tmc<1> (adult stage) PMID:27478019
- gogo (golden goal): gogo<D869> (embryonic stage) PMID:21317905
- ttk (tramtrack): ttk<69.hs> (heat sensitive) PMID:9226453
- rut (rutabaga): Adcy1<rut-2080> (third instar larval stage) PMID:21186359
- stum (stumble): stum<204> PMID:24626929
- Tbh (Tyramine beta hydroxylase): Tbh<nM18> (third instar larval stage) PMID:21186359
- spdo (sanpodo): spdo<G104> PMID:9550717; spdo<K433> PMID:9550717; spdo<G104> (precursor) PMID:9550717; 1 more
- fry (furry): fry<1> (somatic clone) PMID:15479641; fry<02240> PMID:15479641; fry<1> PMID:15479641; 2 more
- mts (microtubule star): mts<k12502> (somatic clone) PMID:36452406
- ct (cut): ct<C145> (somatic clone) PMID:12654247; ct<db7> (ectopic) PMID:11429282; ct<db7> PMID:7555719
- sens (senseless): sens<M608> PMID:8060613; sens<I235> PMID:8060613; sens<M256> PMID:8060613
- wdb (widerborst): wdb<14> (somatic clone) PMID:36452406
- seq (sequoia): seq<22> PMID:10521399
- disco (disconnected): disco<1> (P-stage) PMID:9733070; disco<1> (larval stage) PMID:9733070
- stg (string): stg<2> PMID:9226453
- neb (nebbish): neb<k00802> PMID:7789767
- stan (starry night): stan<6> PMID:12074553; stan<72> PMID:12074553; stan<E59> PMID:12074553; 1 more
- Tdc2 (Tyrosine decarboxylase 2): Tdc2<RO54> PMID:21186359
- N (Notch): N<55e11> PMID:9226453
- phyl (phyllopod): phyl<15> PMID:7888014; phyl<2366> PMID:7888014
- barr (barren): barr<k00310> PMID:7789767
- ham (hamlet): ham<1> (ectopic, somatic clone) PMID:12699617; ham<1> (increased number) PMID:12193790; ham<1> (somatic clone) PMID:12699617; 1 more
- Octbeta2R (Octopamine beta2 receptor): Octβ2R<f05679> (third instar larval stage) PMID:21186359
- ded (depleted): ded<G371> PMID:8060613; ded<I26> PMID:8060613
- trc (tricornered): trc<1> (somatic clone) PMID:15479641; trc<1> (supernumerary) PMID:15479641; trc<1> PMID:15479641
- numb (numb): numb<1> PMID:7555719; numb<1> PMID:2752427; numb<1> PMID:9226453
- RabX1 (RabX1): RabX1<k06908> PMID:7789767
- dnc (dunce): Pde4<ML> (third instar larval stage) PMID:21186359; Pde4<dnc-M14> (third instar larval stage) PMID:21186359
- l(1)3Db (lethal (1) 3Db): l(1)3Db<X1> PMID:9226453

Further genes annotated to more specific terms (184):
TBPH, tup, eff, xit, hpo, Mmp1, Pka-C1, Kat60, Dysb, Dcr-1, Rop, l(3)11534, Vps35, G9a, Sar1, Rac1, Nup188, L2HGDH, Alg10, Oli, glo, Ca-beta, Ndg, Crag, robl,
Fmr1, l(3)2727, raw, unc-104, Imp, usp, sn, AP-2alpha, sna, pros, Sod1, hh, dally, dgt6, Arpc1, Drp1, fne, Sec71, Grip71, Dhc64C, Mmp2, Scm, gammaTub23C, Atat, rictor,
Nak, Rab10, Sec5, esn, S6k, CG15515, Ret, Sec6, nanos, Blos1, l(3)8172, brm, Nab2, maf-S, bum, sli, l(3)12563, ttv, mir-9a, Nrg, Pink1, kn, Ptp69D, Lis-1, Yif1,
rho, wor, dar1, ppk, cnn, cnc, Abl, futsch, Efhc1.1, slmb, pnr, Syx7, fs(1)h, Vps28, grp, Hus1-like, l(3)3456, spas, hiw, Atg5, Atpalpha, GM130, mir-124, Uba1, Nmnat,
Dark, bdwf, par-1, atl, PlexB, dsh, Iswi, Ube3a, AP-2mu, FoxP, Dscam1, wgn, insc, Cul1, mys, RASSF8, Sema2b, ena, Atg8a, Yip1d1, Trim9, ab, cac, AMPKalpha, Piezo,
Rab1, zip, Pdha, Adf1, chic, AGO1, Appl, pdm3, prd1, Lkb1, dgt5, tsr, path, Ca-alpha1D, sw, sim, chb, RtcB, mei-41, Khc, robo1, l(3)7, l(3)3425, Pten, l(3)9374,
RluA-1, Mical, l(3)1025, Dlic, Rab5, p120ctn, mus101, Dronc, drpr, mav, heca, shrb, Rtca, Patronin, amos, cv-c, mora, tin, hid, wts, ppk26, prel, Jra, l(3)2332, nudC,
egr, nudE, Sox14, Sin1, mTor, AP-1-2beta, lola, alphaTub84B, Rpn8

Phenotype: multidendritic neuron
Sensory neuron of the peripheral nervous system that has multiple dendrites (Bodmer and Jan, 1987).
Identifier: FBbt:00005209
Synonyms: md neuron; type II neuron; type II-SN
Parent terms: is a sensory neuron; is a PNS neuron; part of peripheral nervous system
Child terms with annotated genes: multidendritic dendrite (1); bipolar dendrite neuron (9); dendritic arborizing neuron (182); adult multidendritic neuron (1); larval multidendritic neuron (161)
